rno-miR-452-3p
Rattus norvegicus, miRDB v6.0

Method: targets predicted by MirTarget, scored from 50 to 100; a score above 80 is most likely real

Predicted targets, score 80 to 90 (43):
- Ccdc34 (coiled-coil domain containing 34)
- Rabgap1 (RAB GTPase activating protein 1)
- Lmbr1 (limb development membrane protein 1)
- Atg14 (autophagy related 14)
- Dock11 (dedicator of cytokinesis 11)
- Ahrr (aryl-hydrocarbon receptor repressor)
- Cxcr4 (C-X-C motif chemokine receptor 4)
- Kel (Kell metallo-endopeptidase (Kell blood group))
- Noc3l (NOC3-like DNA replication regulator)
- Ubfd1 (ubiquitin family domain containing 1)
- Tspan6 (tetraspanin 6)
- Adpgk (ADP-dependent glucokinase)
- Ticam2 (TIR domain containing adaptor molecule 2)
- Fads2 (fatty acid desaturase 2)
- Itga6 (integrin subunit alpha 6)
- Mob3b (MOB kinase activator 3B)
- Ppp1r2 (protein phosphatase 1, regulatory (inhibitor) subunit 2)
- Vipas39 (VPS33B interacting protein, apical-basolateral polarity regulator, spe-39 homolog)
- Acsl4 (acyl-CoA synthetase long-chain family member 4)
- Sos1 (SOS Ras/Rac guanine nucleotide exchange factor 1)
- Drd1 (dopamine receptor D1)
- Nup210 (nucleoporin 210)
- Uqcc4 (ubiquinol-cytochrome c reductase complex assembly factor 4)
- Noc4l (nucleolar complex associated 4 homolog)
- Rrn3 (RNA polymerase I transcription factor RRN3)
- Angpt4 (angiopoietin 4)
- Cnp (2',3'-cyclic nucleotide 3' phosphodiesterase)
- Ldb1 (LIM domain binding 1)
- Osbpl8 (oxysterol binding protein-like 8)
- Pkig (cAMP-dependent protein kinase inhibitor gamma)
- Mapk6 (mitogen-activated protein kinase 6)
- C10h5orf47 (similar to human chromosome 5 open reading frame 47)
- Sh3glb1 (SH3 domain -containing GRB2-like endophilin B1)
- Wdr5b (WD repeat domain 5B)
- Cilp (cartilage intermediate layer protein)
- 6430548M08Rikl (RIKEN cDNA 6430548M08 gene like)
- Dynll1 (dynein light chain LC8-type 1)
- Vcl (vinculin)
- Flrt3 (fibronectin leucine rich transmembrane protein 3)
- Tcf7l2 (transcription factor 7 like 2)
- Snx27 (sorting nexin 27)
- Pcdh20 (protocadherin 20)
- Piwil2 (piwi-like RNA-mediated gene silencing 2)

Predicted targets, score 90 to 100 (19):
- Hsph1 (heat shock protein family H (Hsp110) member 1)
- Trim45 (tripartite motif-containing 45)
- Zfand5 (zinc finger AN1-type containing 5)
- Rock2 (Rho-associated coiled-coil containing protein kinase 2)
- Tslig2 (tRNA splicing ligase complex subunit 2)
- Slc35d1 (solute carrier family 35 member D1)
- Tspan3 (tetraspanin 3)
- Nr2f6 (nuclear receptor subfamily 2, group F, member 6)
- Dcun1d5 (defective in cullin neddylation 1 domain containing 5)
- Vps37a (VPS37A subunit of ESCRT-I)
- Dlst (dihydrolipoamide S-succinyltransferase)
- Tfpi2 (tissue factor pathway inhibitor 2)
- C12h12orf43 (similar to human chromosome 12 open reading frame 43)
- Plagl1 (PLAG1 like zinc finger 1)
- Rgs1 (regulator of G-protein signaling 1)
- Zfp644 (zinc finger protein 644)
- Slc22a8 (solute carrier family 22 member 8)
- Ube2k (ubiquitin-conjugating enzyme E2K)
- Ss18 (SS18 subunit of BAF chromatin remodeling complex)
